Organism: Homo sapiens
Source: miEAA, miRWalk GO mature

microRNAs (5):
hsa-miR-562, hsa-miR-1-3p, hsa-miR-520a-3p, hsa-miR-183-5p, hsa-miR-155-5p

microRNA set: GO0002286 t cell activation involved in immune response
